Organism: Homo sapiens
Source: Enrichr library Rummagene transcription factors
Set type: gene sets mined from supplementary tables of open-access papers
Resource: https://rummagene.com/

Genes (335):
HNRNPH1, PERP, VPS13D, CAV1, PAX8, SIPA1, APOBEC3F, NR4A3, JPH1, SLC25A45, OR4F16, NPL, INSIG1, NRG1, TMEM128, CHST15, PTX3, ZSCAN5DP, NFE2, H2AB2, OSM, ANTXR2, HMBS, CXCL2, CHAC1,
DRC7, OTUD1, ACADSB, OFD1, HIVEP2, CCN5, BMAL2, FABP3, HTR7, YBEY, ANKRD33B, DUSP6, DST, TFEB, CCDC148, TET1, DPH5, TENT5C, HEATR5B, CCL2, IL7R, RTN4IP1, GDPGP1, CEMIP, RAB3IP,
MVB12B, TAF1A, HIVEP3, FANCF, SERPINB2, APOBEC3H, KRTAP9-8, LPL, KLHDC2, CCL3, PRR16, AMN1, FN1, PLEKHO1, PDGFA, SQLE, CYP17A1, OR1L4, PER1, NFKB2, SLC10A5, MSC, TNFSF13, TNFAIP3, NR4A2,
CXCR2, INHBA, PMAIP1, PTPN14, ARHGAP5, FIG4, BCL6, NR4A1, GPBAR1, LIF, TTC28, SUMF1, ARHGAP31, CCL3L3, CXXC5, DLX5, LDLR, TP53INP1, YWHAG, THBS1, PAQR5, KRTAP9-6, ARHGAP20, TNF, CCDC187,
KRTAP9-2, SAT1, ABTB3, UNC5C, CYTIP, JUNB, CR2, LRG1, PPARG, ZNF566, CXCL3, TAC3, RRP36, TPD52L3, HMGCS1, ATF3, ZFP36, KDM6B, IER3, MAFB, SLC10A1, CCL18, BCL3, CXCL10, ZFP36L1,
DKK2, TREM1, DLX2, VSIG10, MED20, BAIAP2, FIGN, ABTB2, NFKBIZ, SEMA5A, MAG, MYO1E, HOXA4, ZSCAN5A, OR1L6, BCL2A1, FCRL2, CD83, DDIT4, IL1B, HUNK, CDKL2, HTR3A, LENEP, RMDN2,
PRR35, H2AB1, MTRF1, ICAM2, ZFP14, SEMA5B, PI15, MGAT4A, OR4F21, KRTAP9-3, IL27RA, DGKG, ZC3H6, CXCL1, GPALPP1, STC1, HSD17B7, JUND, FYN, CLASRP, SLX4IP, IGFBP3, LONRF3, THAP2, GARRE1,
MTLN, IL6ST, ZNF436, ZNF853, EXOC3L4, GPR183, TSPAN7, JUN, FLT1, OR4F3, YPEL3, ITIH4, PLCH1, MANSC1, FBXO25, H1-1, DCT, TMEM229B, PAX9, APLF, NPY1R, SCIMP, EGR1, EGR2, STC2,
FOS, HMOX1, AFF3, SCUBE3, ZSCAN5C, NUMBL, SLC1A6, TNFAIP6, PPP1R15A, CELSR3, CCL3L1, ACVR2A, TCEANC, OXCT2, SERPINE2, ZKSCAN7, HEATR5A, DUSP8, BTG2, HIVEP1, EGFL6, DUSP1, MROH2B, NFIL3, CREB3L4,
ST3GAL6, TFEC, PHLDA1, GTPBP1, COL28A1, TCEAL3, IQCN, BAIAP3, FAM114A2, OR4F29, TATDN2, IL18RAP, ZSCAN5B, TBC1D30, RELB, RAB33A, EGR3, USP28, SLC30A1, ZNF852, NAV1, RGS2, TNIK, FZD6, APOBEC3D,
FMO5, MSMO1, SLC44A1, NFKBIA, PEG3, FOXI1, ST3GAL5, GFOD1, GRAMD1B, PPARD, MBNL2, HID1, SCARF2, SLC2A1, PLEKHN1, ZNF32, KRTAP9-9, KRTAP9-4, APOBEC3G, KAT6B, TEAD3, SLC6A11, APOBEC3B, SPSB1, TRIB1,
LHX9, SLCO4C1, SAA1, MMP12, ICAM1, FOSB, CITED1, HMGCR, SLC9A7, PADI6, CEP85L, CAMSAP2, CDKN2B, RAB7B, HBEGF, MPRIP, SYTL2, H2AB3, KLHL23, RNF125, IRAG2, KBTBD8, ATOSA, GADD45B, SEMA3B,
FCRL1, IL2RG, VIM, HHLA1, GJB6, HARBI1, FZD7, RHOB, SAA2, SLC35B3, MMP9, KRTAP9-7, ADAMTS1, CCDC159, CDKN2A, RAB38, PLEKHM3, PHF6, CNOT12, MMP1, GPR52, AHDC1, PTGS2, C2CD4A, ZC4H2,
TPRG1, HGF, RGCC, TCEAL5, C3AR1, BTG3, CDKN1A, USP50, DYNLT2B, ACVR2B

Gene set: PMC10318747-12864 2023 9472 MOESM2 ESM.xlsx-OCI-AML3 3H Vs Control-Unnamed 1 RUNX2
Study: PMC10318747
